# Exome seq coding variants only

Organism: Homo sapiens
Source: Enrichr library Enrichr Users Contributed Lists 2020
Set type: gene lists contributed by users
Resource: https://maayanlab.cloud/Enrichr

Genes (110):
SCN7A, RPL9, NCOA2, ZNF317, ANK1, PRRC2C, SPOCK1, FER1L5, HERPUD1, ADAMTS7, SIPA1, NDST3, CFB, NECAB1, GARNL3, ZNF268, TDRD12, RBBP5, ABCC12, GRIK3, ETV3L, ZNF484, CCDC40, LILRA1, ITGAE,
PDE6A, TCF25, BMP4, SPATA16, NTSR2, CSMD1, DENND4B, BAZ2A, OTOA, IMMT, MAP3K14, OR13C9, KRT16, SCN5A, USH2A, LRRTM2, SULT1C3, KIF2B, DOCK11, LHX5, LILRA6, SLC35F5, DNAH12, CACNA1E, TNRC6B,
DDX23, MTRR, RGS14, EIF4A3, DYSF, AFF3, GRK4, AP4E1, GIGYF1, LILRB1, SMC5, FOXI3, SH3BP1, TMPRSS15, HERC2, COL4A3, MYL6, FGF17, USP6NL, GFRA2, NALCN, PHF21A, PSME1, SMAD7, IBSP,
LILRA3, FAM184A, FRYL, MTMR10, ESX1, PTP4A3, TMEM161A, LILRB2, HRC, SULT1C4, SLC14A2, MTHFR, SOCS7, TP53, MYO1F, ABCA8, DOCK7, STK38L, TUBB6, PCDHGA8, MYPOP, LILRB5, USP9X, LAT2, STAC,
GPR68, MOV10L1, A2M, ISLR2, RERG, LILRA2, KIAA1671, LILRA4, APOBR, DNAH3
